ZNF586 (zinc finger protein 586)
Homo sapiens, ChEA3 tissue library, muscle

Content: genes co-expressed with the factor in samples of this tissue

Co-expressed genes (300):
TRIM13, SYCP3, LRRC37A3, ZNF566, ZNF638, CEP83, KPNA6, TRAF6, METTL15, USP31, ZNF552, RYKP1, ASXL2, ARHGAP11B, HELZ, RBM14-RBM4, TTC23, H4C16, ZNF197, PDE4D, VPS8, AP4S1, CATIP, NUDT13, PCF11,
TTC33, UBAP2, GPATCH2L, CDC5L, LRP2BP, RP11-701H24.9, MTCO1P11, RC3H1, ARK2N, LCOR, ZNF394, INO80D, RP11-211G3.2, CNOT4, ZNF808, PLEKHM3, RP11-252A24.2, RCL1, ZNF776, ZNF721, RBKS, ZNF543, GPBP1L1, NRIP1, ZNF44,
FAM13A, RP11-1023L17.1, ZNF417, LINC01347, GANC, GYPB, SNRK, WDR7, PIAS2, SUZ12P1, RFESD, RBM15, DBP, SMAD4, SFTPA1, ACOX1, AC004980.7, ZNF782, ZNF264, ZNF407, MSL2, ATP6V0A1, PPP6R3, ADRB2, P2RY12,
ZNF460, RP11-274B21.1, ZNF573, ZBTB43, ZC3H6, ZNF805, RP1-169K13.3, N4BP2L2, SUGT1, ZNF398, HMBOX1, BRWD1, AC003002.4, KANSL1L, HPGDS, UBE3A, RALGAPA1, NPM1P14, H1-12P, STRN3, RORA, KMT2C, FBXL4, TPTE2P5, ZNF790,
ZIC4, ANKAR, ZNF253, AC018755.18, H2BC6, LTN1, LNPEP, SCUBE2, ARIH1, MORC3, TLK2, ABCB5, HECTD1, MYO9A, DNAJC17, GALK2, CCDC142, H2BC18, CDKAL1, EPC1, KLHL35, ANAPC1, ZNF791, LRRC37B, RNF169,
TTBK2, RRP8, ZNF546, ZNF438, MRPS30, EML6, TCP11L2, MFSD8, RP11-834C11.7, ELK4, BRD10, CPEB4, AHSP, PMS2P2, CCDC134, RP11-567M21.3, ZNF491, ZFX, PMS2P7, AD000671.6, BLTP3A, ASH1L, HEMGN, ZNF680, TAS2R30,
BIRC6, CTD-3105H18.16, SFXN5, RTL1, CTD-2245F17.3, KAT6A, CEP85L, IWS1, ADAM20, MDM4, DNAJC27, RICTOR, MED13, HOXA10-HOXA9, ZNF235, DMD, SAMD13, NUDT3, ZBTB20, MTPAP, NHLRC2, RP11-174O3.3, NFIA, CTD-2554C21.1, ELF2,
UBN2, AC003002.6, HYCC2, AL358852.1, HAPSTR1, HIPK1, ZCCHC8, CRYBG3, ATG2B, EDRF1, BCLAF3, ZNF814, ZNF778, CEP350, SMG1P1, H2BP2, UHRF2P1, PCNX1, AC010522.1, ZFP30, GSTA9P, VPS13D, TAOK1, ZNF17, ZSCAN5A,
FAM185A, ZNF345, RP11-1305N21.3, THAP9, ATOSA, AC008686.1, ZNF91, MFSD11, DUSP19, USP24, SPPL2A, LRRTM3, AC104389.1, RP5-874C20.8, MED13L, H2BC21, UBR2, C2CD4B, SEPTIN7P9, KIF27, TNRC6B, PCM1, PARGP1, SCAF8, DYRK1A,
GABPB1, LONP2, RASGEF1B, SNX13, P2RY13, GIGYF2, CLASP2, ZNF875, SAMD8, SOX6, TTC21B, TET2, ADGRE3, ZBTB44, LPAR6, H2BC15, TDRD3, GAN, ZNF181, ZNF595, SMG1P5, ZNF587B, MRPL19, MBNL1, ROCK2,
BLTP1, ZNF780B, PEX1, H2BC7, PKD2L2, TEX56P, PHC3, AMOTL1, TRMT44, HIPK3, C19orf44, RP11-213G2.3, CACUL1, RMND5A, ARID1B, ZNF540, KCNJ13, NAA25, MLH3, MAP2K6, RIF1, KRIT1, MDN1, ZC3H12C, GUSBP1,
PTBP2, TTN, SMG1, MARK3P3, HES7, AFF1, VCPIP1, AC006427.2, C16orf54, TRGV10, SPG11, CEP192, TOGARAM1, TMEM14EP, ABCA5, USP15, TAF1, ZNF772, TUBA5P, SP4, NCF1B, MPV17L, MGA, KDM5A, SPECC1L-ADORA2A
